Organism: Homo sapiens
Source: Enrichr library Jensen TISSUES
Set type: genes or proteins expressed in a tissue or cell type
Resource: http://tissues.jensenlab.org/

Genes (79):
- CD34 (CD34 molecule)
- F2 (coagulation factor II, thrombin)
- PAAF1 (proteasomal ATPase associated factor 1)
- KIT (KIT proto-oncogene, receptor tyrosine kinase)
- NCAM1 (neural cell adhesion molecule 1)
- NOTCH1 (notch receptor 1)
- IVD (isovaleryl-CoA dehydrogenase)
- MTRNR2L5 (MT-RNR2 like 5 (pseudogene))
- CRP (C-reactive protein)
- EML4 (EMAP like 4)
- SMUG1 (single-strand-selective monofunctional uracil-DNA glycosylase 1)
- EGFR (epidermal growth factor receptor)
- SP9 (Sp9 transcription factor)
- FLNA (filamin A)
- PCSK5 (proprotein convertase subtilisin/kexin type 5)
- PKM (pyruvate kinase M1/2)
- DNAJC21 (DnaJ heat shock protein family (Hsp40) member C21)
- KRT20 (keratin 20)
- PGR (progesterone receptor)
- HBA1 (hemoglobin subunit alpha 1)
- RET (ret proto-oncogene)
- PDPN (podoplanin)
- ACRV1 (acrosomal vesicle protein 1)
- CD68 (CD68 molecule)
- CALCA (calcitonin related polypeptide alpha)
- TNFRSF8 (TNF receptor superfamily member 8)
- ERBB2 (erb-b2 receptor tyrosine kinase 2)
- WT1 (WT1 transcription factor)
- MME (membrane metalloendopeptidase)
- CHGA (chromogranin A)
- AFP (alpha fetoprotein)
- KRT19 (keratin 19)
- CEACAM5 (CEA cell adhesion molecule 5)
- RPL34 (ribosomal protein L34)
- CD99 (CD99 molecule (Xg blood group))
- MARVELD1 (MARVEL domain containing 1)
- TG (thyroglobulin)
- CREB3L2 (cAMP responsive element binding protein 3 like 2)
- PLAT (plasminogen activator, tissue type)
- PAX8 (paired box 8)
- VIM (vimentin)
- STK10 (serine/threonine kinase 10)
- CBS (cystathionine beta-synthase)
- KRT5 (keratin 5)
- KRAS (KRas proto-oncogene, GTPase)
- CD79A (CD79a molecule)
- INS (insulin)
- CD8A (CD8 subunit alpha)
- LIPN (lipase family member N)
- CD5 (CD5 molecule)
- PTPRC (protein tyrosine phosphatase receptor type C)
- AMACR (alpha-methylacyl-CoA racemase)
- KANTR (KANTR integral membrane protein)
- KLK3 (kallikrein related peptidase 3)
- SP6 (Sp6 transcription factor)
- NAPSA (napsin A aspartic peptidase)
- CDKN2A (cyclin dependent kinase inhibitor 2A)
- CD4 (CD4 molecule)
- PTS (6-pyruvoyltetrahydropterin synthase)
- GPC3 (glypican 3)
- SYP (synaptophysin)
- ENO2 (enolase 2)
- NKX2-1 (NK2 homeobox 1)
- KRT7 (keratin 7)
- ALK (ALK receptor tyrosine kinase)
- BRD4 (bromodomain containing 4)
- PPP3R1 (protein phosphatase 3 regulatory subunit B, alpha)
- LAPTM4A (lysosomal protein transmembrane 4 alpha)
- PTH (parathyroid hormone)
- TP53 (tumor protein p53)
- MLANA (melan-A)
- LGALS3 (galectin 3)
- EWSR1 (EWS RNA binding protein 1)
- TMPRSS2 (transmembrane serine protease 2)
- NDUFB8 (NADH:ubiquinone oxidoreductase subunit B8)
- NCOA4 (nuclear receptor coactivator 4)
- ESR1 (estrogen receptor 1)
- LRP5 (LDL receptor related protein 5)
- HRAS (HRas proto-oncogene, GTPase)

Set: Needle
